# purine nucleobase metabolic process (GO:0006144)

Organism: Mus musculus
Source: miEAA, GO Annotations indirect mature

microRNAs (2):
mmu-miR-9-5p mmu-miR-3062-5p
